calcium-dependent phospholipid binding
Mus musculus, Gene Ontology annotations

Binding to a phospholipid, a class of lipids containing phosphoric acid as a mono- or diester, in the presence of calcium.

Identifier: GO:0005544
Parent terms: is a phospholipid binding
Aspect: molecular function
Evidence codes: IBA biological aspect of ancestor; IDA direct assay; IEA electronic annotation; ISO sequence orthology; ISS sequence or structural similarity; TAS traceable author statement

Genes annotated directly (20):
- Cpne3 (copine III): enables, IEA; ISS; IBA; ISO
- Fer1l6 (fer-1 like family member 6): enables, IDA PMID:30516436
- Syt3 (synaptotagmin III): enables, IDA (has input phosphatidyl-L-serine; has input phosphatidylinositol) PMID:8626542; IBA; ISO
- Doc2b (double C2, beta): enables, ISS; ISO
- Anxa11 (annexin A11): enables, IDA PMID:12689336; IEA; IBA
- Anxa1 (annexin A1): enables, IEA; ISS; IBA; ISO
- Syt4 (synaptotagmin IV): enables, IDA (has input phosphatidyl-L-serine; has input phosphatidylinositol) PMID:8626542; IBA
- Syt5 (synaptotagmin V): enables, IDA (has input phosphatidyl-L-serine; has input phosphatidylinositol; has input phosphatidylethanolamine) PMID:8626542; IBA; ISO; IEA
- Dysf (dysferlin): enables, ISO
- Syt1 (synaptotagmin I): enables, TAS PMID:12801916; IDA (has input phosphatidyl-L-serine; has input phosphatidylinositol) PMID:8626542; ISS; IBA; 2 more
- Sytl3 (synaptotagmin-like 3): enables, IDA PMID:11243866
- Esyt2 (extended synaptotagmin-like protein 2): enables, IBA; ISO
- Plcd1 (phospholipase C, delta 1): enables, ISO
- Syt2 (synaptotagmin II): enables, IDA PMID:15350218; IDA PMID:7961887; IDA (has input phosphatidyl-L-serine; has input phosphatidylinositol) PMID:8626542; IBA; 2 more
- C2cd5 (C2 calcium-dependent domain containing 5): enables, IEA; ISS; IBA; ISO
- Syt6 (synaptotagmin VI): enables, IDA (has input phosphatidyl-L-serine; has input phosphatidylinositol; has input phosphatidylcholine) PMID:8626542; IBA
- Pclo (piccolo (presynaptic cytomatrix protein)): enables, ISS; ISO
- Pla2g4a (phospholipase A2, group IVA (cytosolic, calcium-dependent)): enables, ISS; IBA; IEA; ISO
- Rph3a (rabphilin 3A): enables, ISS; ISO
- Syt7 (synaptotagmin VII): enables, IDA PMID:16982801; IEA; IBA; ISO

Genes annotated directly: enables, IBA (15):
- Syt9 (synaptotagmin IX)
- Syt17 (synaptotagmin XVII)
- Pla2g4c (phospholipase A2, group IVC (cytosolic, calcium-independent))
- Syt12 (synaptotagmin XII)
- Esyt3 (extended synaptotagmin-like protein 3)
- Pla2g4f (phospholipase A2, group IVF)
- Pla2g4e (phospholipase A2, group IVE)
- Syt11 (synaptotagmin XI)
- Pla2g4d (phospholipase A2, group IVD)
- Esyt1 (extended synaptotagmin-like protein 1)
- Syt15 (synaptotagmin XV)
- Syt10 (synaptotagmin X)
- Syt8 (synaptotagmin VIII)
- Syt13 (synaptotagmin XIII)
- Pla2g4b (phospholipase A2, group IVB (cytosolic))

Genes annotated directly: enables, IEA; IBA; ISO (8):
- Anxa8 (annexin A8)
- Anxa3 (annexin A3)
- Anxa2 (annexin A2)
- Anxa13 (annexin A13)
- Anxa7 (annexin A7)
- Anxa6 (annexin A6)
- Anxa5 (annexin A5)
- Anxa4 (annexin A4)

Genes annotated directly: enables, IEA; IBA (10):
Anxa10, Anxa9, Cpne1, Cpne2, Cpne4, Cpne5, Cpne6, Cpne7, Cpne8, Cpne9

Shown not to apply (4):
- Mctp2 (multiple C2 domains, transmembrane 2): enables, ISS
- Syt11 : enables, ISS
- Syt14 (synaptotagmin XIV): enables, IDA PMID:12801916
- Syt16 (synaptotagmin XVI): enables, IDA PMID:12801916
